# citrin deficiency

Organism: Homo sapiens
Source: Harmonizome dataset GAD Gene-Disease Associations
Set type: disease
Association: gene-disease associations curated from genetic association studies
Measurement: genetic association by data aggregation from genome-wide association and other genetic association studies

Citrin deficiency is a rare autosomal recessive urea cycle defect characterized clinically by recurring episodes of hyperammonemia and associated neuropsychiatric symptoms in the adult-onset form (citrullinemia type 2, see this term), and by transient cholestasis and variable hepatic dysfunction in the neonatal form (neonatal intrahepatic cholestasis due to citrin deficiency, see this term). (Orphanet Rare Disease Ontology, Orphanet_247582)

Genes (1):
SLC25A13
